# PMC9445361-Table 1.xlsx-Table S1-2-TABLE S1-2 The Tumor-Related Core DDR Gene Set Used To Calculate TR-DDR Score DDR1

Organism: Homo sapiens
Source: Enrichr library Rummagene kinases
Set type: gene sets mined from supplementary tables of open-access papers
Resource: https://rummagene.com/

Genes (20):
XRCC3, BLM, DLX5, BARD1, FEN1, FANCI, PRKDC, EXO1, UBE2T, FANCA, GEN1, POLQ, BRCA2, BRIP1, BRCA1, FANCD2, XRCC2, RAD51, EME1, FANCB

Study: PMC9445361
